Organism: Homo sapiens
Source: Enrichr library PanglaoDB Augmented 2021
Set type: marker genes of a cell type
Resource: https://panglaodb.se/

Genes (166):
IGKV1D-39, IGKV1-5, ENPP1, IGKV1-6, RASAL3, SLAMF6, IGHD, IGHV3-21, REN, IGLV2-8, PNOC, IGKV1-17, ZNF165, FGD2, IGLV2-14, CD52, CCR10, IGLC1, IGLV1-40, GPR25, IGHV3-53, IGLV2-23, MANEA, IGHA1, IGHV1-2,
TNFRSF13B, KCNG2, FCRL2, IGHGP, GZMB, SPAG4, EAF2, AMPD1, NAPSB, IGHV3-74, FCGR2B, IGHV4-59, IGLV3-25, MAST1, CD38, NCF4, STAP1, IGLC7, IGKV3-15, JCHAIN, IGLV3-19, IGHV3-11, IGLL5, IGKV2-24, IGHG2,
CD79B, MAN1A1, IGKV1-27, RASGRP3, IGLV7-43, FGR, KCNA3, SASH3, IGHV5-51, IGLV3-9, CYTIP, IGLV8-61, MS4A4A, IGHM, IL2RG, ITGB7, TMEM156, IGLV4-69, PRDM1, IGLV3-21, PLEK, IGKV3-20, IGKC, IGLV1-47, IGHV3-7,
PAX7, CD9, LY86, KLF4, IGHV4-34, H2AC8, IGLC3, IGHV3-30, MS4A1, UGT2B17, IGHV3-48, BHLHA15, NCF1C, LILRB1, IGKV1-16, CD27, IGHG1, LIME1, IGHV1-69-2, CD53, IGLC2, CD48, IGHG3, CD74, IRF4,
PTPRCAP, ATXN8OS, SDC1, IGHV3-33, CXCR4, PPIB, GNG7, PDK1, NCF1, IGLL3P, CD93, P2RX5, IGHE, ANGPT4, CD37, IGLV7-46, TAGAP, IGHG4, PIAS1, ZBP1, IGHV2-5, IGKV3-11, ABCB9, FCER2, SLAMF1,
IGKV1-12, HLA-DOB, P2RY10, IGLV2-11, MZB1, IGHV4-39, IGHV1-46, IGHA2, IGKV2-30, RGS13, CYCS, IL16, RPL3P7, ARHGAP30, IGLV1-44, ITGAL, IGHV1-18, CD24, HTRA2, IGKV1-9, ST6GALNAC4, TGM5, IGHV3-23, DIABLO, SSR4,
CD40, IGHV3-15, GUSBP11, IGKV2D-29, IGKV4-1, SIK1, NCF1B, TNFRSF17, IGLV6-57, IGLV3-1, IGHV3-49, CD19, MROH7, DENND5B, CD79A, BIN2

Gene list: Plasma Cells
